MP_ABNORMAL_CARTILAGE_DEVELOPMENT
Mus musculus, MSigDB 2026.2.Mm, Mammalian Phenotype Ontology

anomaly in the formation of the nonvascular, resilient, flexible connective tissue found primarily in joints, walls of the thorax, and tubular structures, but which also comprises most of the skeleton in early fetal life

Exact source: MP:0000164

Members (169):
Acan, Acp5, Adam17, Adamts10, Adamts17, Adamtsl2, Arid5b, Arl6, Asap1, Atp6v1h, Bmp5, Bmper, Bmpr1b, Bpnt2, Cacna1h, Cant1, Casr, Cav1, Cbs, Ccn2, Ccn3, Chad, Chd4, Chst11, Chsy1,
Cilk1, Clec3b, Cnn1, Col10a1, Col11a1, Col12a1, Col27a1, Col2a1, Comp, Creb3l2, Csf1, Csf1r, Csgalnact1, Ddrgk1, Dmp1, Dusp6, Dym, Egr2, Enpp1, Etl4, Evc, Evc2, Ext1, Fgf18, Fgf21,
Fgf23, Fgf9, Fgfr1, Fgfr2, Fgfr3, Flnb, Fos, Fosl2, Foxc1, G6pc1, Galns, Gas1, Gdf5, Ggt1, Ghr, Gpc6, Gulo, Hapln1, Hdac4, Hes7, Hhat, Hoxa2, Hspg2, Idua, Ifitm5,
Ift80, Igf1, Igf2, Ihh, Intu, Irs1, Itga10, Kat6b, Kdm6b, Kl, Lep, Lgals3, Lmx1b, Ltbp3, Matn3, Med31, Memo1, Mex3c, Mgp, Mia3, Mir140, Mitf, Mmp13, Mmp14, Mmp9,
Msx2, Nabp2, Ncdn, Nell1, Nfix, Nkx3-2, Nlrp3, Nppc, Npr2, Npr3, Opa3, P3h1, Papss2, Pax1, Pbx4, Pex7, Pfas, Phex, Piga, Pitx1, Pkd1, Pkdcc, Poc1a, Prkar1a, Prkcd,
Prkg2, Prrx1, Pth, Pth1r, Pthlh, Rgn, Rgs10, Ror2, Rpl10a, Runx2, Scube2, Sec23a, Shh, Sik3, Slc10a7, Slc26a2, Slc35a3, Slc35d1, Slc39a13, Smad3, Smarcal1, Smpd3, Snap25, Socs2, Sox9,
Spred2, Tacc3, Tbx6, Tcirg1, Ten1, Tgfbr1, Thra, Thrb, Tle4, Tmem107, Tmem263, Tnfrsf11a, Tnfsf11, Tnni2, Trps1, Tshr, Twsg1, Vdr, Xylt1
